Organism: Xenopus tropicalis
Source: Gene Ontology annotations
Aspect: molecular function
Evidence codes: IBA biological aspect of ancestor

Genes annotated directly (2):
- slc25a17 (solute carrier family 25 member 17): enables, IBA
- slc25a32 (solute carrier family 25 (mitochondrial folate carrier), member 32): enables, IBA

GO term: FAD transmembrane transporter activity
Enables the directed movement of flavin-adenine dinucleotide (FAD) from one side of a membrane to the other. FAD forms the coenzyme of the prosthetic group of various flavoprotein oxidoreductase enzymes, in which it functions as an electron acceptor by being reversibly converted to its reduced form.
Identifier: GO:0015230
Synonyms: flavin adenine dinucleotide transmembrane transporter activity; flavin-adenine dinucleotide transmembrane transporter activity
Parent terms: is a nucleotide transmembrane transporter activity
